GO term: positive regulation of type 2 mitophagy
Species: Gallus gallus
Database: Gene Ontology annotations
Description: Any process that activates or increases the frequency, rate or extent of type 2 mitophagy.
Identifier: GO:1905091
Synonyms: positive regulation of Park2-mediated stimulation of mitophagy in response to mitochondrial depolarization; positive regulation of parkin-mediated stimulation of mitophagy in response to mitochondrial depolarization; positive regulation of PRKN-mediated stimulation of mitophagy in response to mitochondrial depolarization
Parent terms: is a positive regulation of mitophagy; is a regulation of type 2 mitophagy
Regulates: positively regulates type 2 mitophagy
Aspect: biological process
Evidence codes: IEA electronic annotation

Genes annotated directly (3):
- MUL1 (mitochondrial E3 ubiquitin protein ligase 1): involved in, IEA
- PARK2 (parkin RBR E3 ubiquitin protein ligase): involved in, IEA
- PINK1 (PTEN induced putative kinase 1): involved in, IEA
